Organism: Homo sapiens
Source: Harmonizome dataset NURSA Protein-Protein Interactions
Set type: interacting protein
Association: protein-protein associations by co-occurrence of proteins in complexes recovered using IP-MS
Measurement: protein complex by immuno-precipitation followed by mass spectrometry

Genes (1):
DCTN1

Gene list: DCTN2
dynactin 2 (p50). This gene encodes a 50-kD subunit of dynactin, a macromolecular complex consisting of 10-11 subunits ranging in size from 22 to 150 kD. Dynactin binds to both microtubules and cytoplasmic dynein. It is involved in a diverse array of cellular functions, including ER-to-Golgi transport, the centripetal movement of lysosomes and endosomes, spindle formation, chromosome movement, nuclear positioning, and axonogenesis. This subunit is present in 4-5 copies per dynactin molecule. It contains three short alpha-helical coiled-coil domains that may mediate association with self or other dynactin subunits. It may interact directly with the largest subunit (p150) of dynactin and may affix p150 in place. Multiple alternatively spliced transcript variants encoding distinct isoforms have been found for this gene. [provided by RefSeq, May 2012] (NCBI Entrez Gene Database, 10540)
Link: http://www.ncbi.nlm.nih.gov/gene/10540
